# LATE-ONSET RETINAL DEGENERATION (disorder)

Organism: Homo sapiens
Source: DisGeNET, all sources
Class: Disease or Syndrome

Score 0.3 or more (1):
C1QTNF5

Score 0.1 to 0.3 (1):
- MFRP (membrane frizzled-related protein)

Score below 0.1, mostly text-mined (15):
TNF GNAT1 GUCA1A KCNJ13 HTRA1 RPGR RPE65 TIMP3 USH2A BEST1 UNC119 PRPF8 AIPL1 HKDC1 NRG4

UMLS: C1854065
